Organism: Mus musculus
Source: miEAA, miRWalk GO mature

microRNAs (9):
mmu-miR-124-3p mmu-miR-136-5p mmu-miR-221-3p mmu-miR-26a-5p mmu-miR-301b-3p mmu-miR-34b-5p mmu-miR-362-5p mmu-miR-451a mmu-miR-758-3p

microRNA set: GO0031307 integral to mitochondrial outer membrane
